Disease: myopathy, lactic acidosis, and sideroblastic anemia 1
Species: Rattus norvegicus
Database: Alliance of Genome Resources disease annotations
Description: A myopathy, lactic acidosis, and sideroblastic anemia that has material basis in homozygous or compound heterozygous mutation in PUS1 on 12q24.
Identifier: DOID:0111185
Synonyms: MLASA1; PUS1-RELATED CONDITION
Parent terms: is a myopathy, lactic acidosis, and sideroblastic anemia
Evidence codes: IEA electronic annotation

Associated genes (1):
- Pus1 (pseudouridine synthase 1): implicated via orthology, IEA based on PUS1 (Hsa), Pus1 (Mmu)
